Organism: Canis lupus familiaris
Source: Gene Ontology annotations
Aspect: cellular component
Evidence codes: IBA biological aspect of ancestor; IEA electronic annotation

Genes annotated directly (4):
- RYR1 (ryanodine receptor 1): part of, IBA; IEA
- RYR2 (ryanodine receptor 2): part of, IBA; IEA
- RYR3 (ryanodine receptor 3): part of, IBA; IEA
- SESTD1 (SEC14 and spectrin domain containing 1): colocalizes with, IEA

Genes annotated directly: part of, IEA (11):
- AKAP6 (A-kinase anchoring protein 6)
- FKBP1B (FKBP prolyl isomerase 1B)
- MCU
- MICU1
- MICU2
- PKD1L1
- PKD2L1
- TRPC4
- TRPC5
- TRPV5
- TRPV6

Further genes annotated to more specific terms (38):
A0A8I3PT12 CACHD1 CACNA1A CACNA1B CACNA1C CACNA1D CACNA1E CACNA1F CACNA1G CACNA1H CACNA1I CACNA1S CACNA2D1 CACNA2D2 CACNA2D3 CACNA2D4 CACNB1 CACNB2 CACNB3 CACNB4 CACNG1 CACNG2 CACNG4 CACNG6 CATSPER1
CATSPER2 CATSPER3 CATSPER4 CATSPERB CATSPERE CATSPERG CATSPERH CATSPERZ EFCAB9 HSPA2 MCUB MICU3 SMDT1

GO term: calcium channel complex
An ion channel complex through which calcium ions pass.
Identifier: GO:0034704
Parent terms: is a cation channel complex
Child terms with annotated genes: voltage-gated calcium channel complex (37); uniplex complex (6)
